Organism: Homo sapiens
Source: SynGO expert annotations, shown on human orthologs

Genes annotated directly (1):
- SYT4 (synaptotagmin 4): (Cultured neurons, Genetic transformation, Over-expression, Confocal, Whole-cell patch clamp, Field recordings, ELISA) PMID 19448629

Synaptic term: regulation of postsynaptic dense core vesicle exocytosis
Identifier: GO:0150044
Parent terms: under postsynaptic dense core vesicle exocytosis
